PMC9301135-DataSheet1.xlsx-up Matrisome Genes TF pert-Unnamed 12
Homo sapiens, Enrichr library Rummagene signatures

Study: PMC9301135
Set type: gene sets mined from supplementary tables of open-access papers
Resource: https://rummagene.com/

Labelled up (14):
SEMA3G, VWDE, INSL6, MMP7, S100A14, PRSS12, FGL1, CCL28, MGP, ST14, MUC16, LAMA2, BMP6, CLEC5A
